microRNA set: GO0055013 cardiac muscle cell development
Species: Rattus norvegicus
Database: miEAA, miRWalk GO mature

microRNAs (1):
rno-miR-1-3p
